# Fundus albipunctatus

Organism: Homo sapiens
Source: Orphanet rare diseases and associated genes

Fundus albipunctatus is a rare, genetic retinal dystrophy disorder characterized by the presence of numerous small, round, yellowish-white retinal lesions that are distributed throughout the retina but spare the fovea. Patients present in childhood with non-progressive night blindness with prolonged cone and rod adaptation times. The macula may or may not be involved, which may result in a decrease of central visual acuity with age.

Associated genes (3):
- PRPH2 (peripherin 2): candidate gene tested, (not yet assessed)
- RDH5 (retinol dehydrogenase 5): disease-causing germline mutation(s), PMID:22736946 PMID:25820994
- RLBP1 (retinaldehyde binding protein 1): disease-causing germline mutation(s), PMID:21447491

Identifier: ORPHA:227796
Parent terms: is a Congenital stationary night blindness
